GO term: cellular response to potassium ion
Species: Escherichia coli K-12
Database: Gene Ontology annotations
Description: Any process that results in a change in state or activity of a cell (in terms of movement, secretion, enzyme production, gene expression, etc.) as a result of a potassium ion stimulus.
Identifier: GO:0035865
Synonyms: cellular response to K+ ion; cellular response to potassium
Parent terms: is a response to potassium ion; is a cellular response to metal ion
Aspect: biological process
Evidence codes: IDA direct assay

Genes annotated directly (1):
- kdpD (sensor histidine kinase KdpD): acts upstream of or within, IDA PMID:27320909
